Organism: Escherichia coli K-12
Source: Enrichr library PPI Hub Proteins
Set type: proteins that physically interact with the named protein or belong to its complex
Resource: http://amp.pharm.mssm.edu/X2K

Genes (131):
- thiL (thiamine monophosphate kinase)
- ALD'
- alkA
- alsB
- aspS
- betA
- caiA
- clpP (ATP-dependent Clp protease proteolytic subunit)
- CORC
- cysC
- dnaQ
- dsbC
- era (30S ribosomal subunit maturation GTPase Era)
- eutQ
- selD
- fdhE
- fkpB
- flgM
- fliC
- fliH
- frdB
- ftsA
- ftsE
- fucR
- glpD
- gltD
- gltL
- gltX
- grcA (stress-induced alternate pyruvate formate-lyase subunit)
- groS
- grxD
- hcaB
- hupA
- hupB
- ilvN
- insA7
- iscR
- MAF4
- minC
- mipA
- moaD
- mug
- murD
- murQ
- mutH
- nei
- nemA
- nrfG
- nth
- nudL
- nusG
- obgE
- panB
- panC
- parC
- dps (DNA protection during starvation protein)
- phnP
- polA (DNA polymerase I)
- ppa
- pssA (phosphatidylserine synthase)
- pyrH
- racC
- yfjF
- relA (GDP/GTP pyrophosphokinase)
- rfaH
- alsR
- rplD
- rplE
- rplF
- rplN
- rplO
- rplQ
- rplW
- rpmA
- rpmE
- rpmG
- rpmI
- rppH
- rpsA (30S ribosomal subunit protein S1)
- rpsD
- rpsE
- rpsI
- RPSZ
- rsmE
- rutR
- sapD
- serS
- hypB (hydrogenase isoenzymes Ni(2(+)) incorporation protein HypB)
- sfsA
- sodB
- ssb (ssDNA-binding protein)
- sspB
- stpA
- suhB
- lacI (DNA-binding transcriptional repressor LacI)
- thiK
- thiS
- tig
- TLYA
- trmD
- trxA
- trxC
- edd (phosphogluconate dehydratase)
- ulaF
- wcaK
- xdhB
- yacL
- yagL
- yagP
- yajO
- yceI
- bluR
- ycgL
- ycgM
- ycgX
- insZ
- ychJ
- yciH
- ydeI
- yebC
- yedK
- yegV
- ygbJ
- yhaJ
- yhaK
- yhbQ
- yhdZ
- bcsQ
- ymjA
- yncG
- yqhD

Gene set: SLYD
